Organism: Homo sapiens
Source: miEAA, NPInter precursor

microRNAs (1):
- hsa-mir-181c

microRNA set: NONHSAG016487
